Organism: Homo sapiens
Source: DSigDB
Evidence: text mining of abstracts

Genes named with it (1):
- AGT (angiotensinogen): PMID 20860416, 22210187, 24292382, 22235363, 21934531, 21934531

Compound: Candesartan cilexetil
